# Abnormal circulating pregnenolone concentration

Organism: Homo sapiens
Source: Human Phenotype Ontology gene annotations

An abnormality of the concentration of pregnenolone in the blood.

Genes with this phenotype in their diseases (1):
- POR (cytochrome p450 oxidoreductase): Congenital adrenal hyperplasia due to cytochrome P450 oxidoreductase deficiency (ORPHA:95699, frequent)

Further genes annotated to more specific terms (1):
HSD3B2

Identifier: HP:0031187
Synonyms: Abnormality of circulating pregnenolone level
Parent terms: is a Abnormal circulating sex hormone concentration
Child terms with annotated genes: Increased circulating 17 hydroxypregnenolone concentration (1)
